GO term: T-helper 1 cell differentiation
Species: Sus scrofa
Database: Gene Ontology annotations
Description: The process in which a relatively unspecialized T cell acquires the specialized features of a T-helper 1 (Th1) cell. A Th1 cell is a CD4-positive, alpha-beta T cell that has the phenotype T-bet-positive and produces interferon-gamma.
Identifier: GO:0045063
Parent terms: is a alpha-beta T cell activation involved in immune response; is a T cell differentiation involved in immune response; is a T-helper cell differentiation; part of T-helper 1 type immune response
Child terms with annotated genes: T-helper 1 cell lineage commitment (3)
Aspect: biological process
Evidence codes: IEA electronic annotation

Genes annotated directly: involved in, IEA (4):
IL10, NFKBIZ, SEMA4A, TMEM98

Further genes annotated to more specific terms (3):
SPN, TBX21, MTOR
